# Angiodysplasia of colon

Organism: Homo sapiens
Source: DisGeNET, all sources
Class: Disease or Syndrome

Score below 0.1, mostly text-mined (6):
VWF, VEGFA, ACVRL1, FGF2, HIF1A, TEK

UMLS: C0267370
